DisGeNET
Organism: Homo sapiens
Source: Enrichr
Each entry lists genes associated with a disease.

CSF3R, CSF3, STAT3, GFI1, ELANE (Neutropenia, severe chronic)
IL1B, PSMB8, MEFV, FLT3, NR0B2, LPIN2, PTPN6 (Neutrophilic dermatosis)
CHIT1, SMPD1, IGF1, CCL18, ICAM1 (Niemann-Pick Disease, Type B)
DSP, JUP, KRT2, DSG1, IKZF1, HLA-B, ATP2C1 (Nikolsky sign)
FKRP, SELENON, COL6A1, COL6A3, SLC52A3, COL6A2 (Nocturnal hypoventilation)
POMC, HSD17B4, CRH, TSC2, TSC1, UPB1 (Nodding spasm)
AANAT, BHLHE40, CRY1, NFIL3, RORC (Non-24 Hour Sleep-Wake Disorder)
PCLAF, EGFR, TP53, MAP2K7, MAPK8IP2 (Non-Metastatic Childhood Soft Tissue Sarcoma)
FGFR1, IRF6, PIGN, DHODH, TFAP2A, TP63 (Non-midline cleft lip)
ACE, CSF2, SERPINE1, TNF, NOS2, PAX2, PTGS2 (Non-obstructive reflux-associated chronic pyelonephritis (disorder))
TMSB4X, CDKN2A, CDK2, MALAT1, KRAS, FHIT, TP53 (Non-small cell lung cancer stage II)
PYCARD, CCND2, CCND1, KRAS, EGFR, TP53 (Non-small cell lung cancer stage III)
HCN4, ACE, DTNA, CSRP3, MYBPC3, DNAJC19 (Noncompaction cardiomyopathy)
RET, ACADVL, CPT2, AKT2, FGF20, GREB1L, ITGA8, MEN1 (Nonketotic hypoglycemia)
CATSPER2, CATSPER1, RSPH9, STRC, DNAAF5 (Nonmotile sperm)
AANAT, BHLHE40, CRY1, NFIL3, RORC (Nonorganic Sleep Wake Cycle Disorders)
RAB40B, MMP1, MMP2, RBP1, LPCAT1, BRCA1, RARA, HNMT (Nonproliferative fibrocystic disease)
TPI1, RPL15, LCAT, BPGM, HK1, ALDOA (Normochromic anemia)
MYD88, RPS29, TPI1, BPGM, HK1, ALDOA (Normocytic anemia)
MCDR1, DHS6S1, IRX1, ABCA4, ERG, PRDM13, IMPG1 (North Carolina macular dystrophy)
CLN5, CSTB, NUCLEOLIN, DLGAP2, CLN8 (Northern epilepsy syndrome)
CRP, SPARC, FN1, MT-CO2, MT-CO1, SPP1, PTGS1, PTGS2 (Nose Diseases)
GGTLC3, GGTLC5P, GGTLC4P, MMP2, GGT2P (Nose Neoplasms)
CXCL8, IL6, HDC, LEP, RNASE3, IL3 (Nose symptoms)
EFNB1, ALX4, ALX3, BCOR, ATP6V1B2 (Notched nasal tip)
GCH1, CYP2D6, NPY, NTS, PDE8B (Nuchal Rigidity)
CHGB, CHGA, POMC, PRL, FOXL2, ESR1 (Null Cell Pituitary Gland Adenoma)
NRAS, PIK3CA, PTEN, BRAF, FGFR3 (Numerous nevi)
ERCC4, ERCC5, ERCC2, ERCC3, MYH9 (Numerous pigmented freckles)
DNM1L, OPA8, OPA1, OPA3, FMO3, PHLDA2 (OPTIC ATROPHY WITH OR WITHOUT DEAFNESS, OPHTHALMOPLEGIA, MYOPATHY, ATAXIA, AND NEUROPATHY)
ACVRL1, SLPI, MIR27A, ENG, MIR205 (OSLER-RENDU-WEBER SYNDROME 2)
LINC02398, CCDC91, BMP2, P2RY6, ENPP1, P2RY1, SOX9 (OSSIFICATION OF THE POSTERIOR LONGITUDINAL LIGAMENT OF SPINE)
CA2, HCAR2, NR1I4, MAGEC3, ADCY10 (OSTEOPETROSIS, AUTOSOMAL RECESSIVE 3)
OFC3, EYA1, BDNF, CDH1, PNRC1, NECTIN2 (OTOFACIOCERVICAL SYNDROME 1)
EIF2B5, AARS2, EIF2B4, EIF2B3, EIF2B2, EIF2B1, EIF2S2 (OVARIOLEUKODYSTROPHY)
PRMT7, RSRC2, MYH9, GNAS, KCNH2 (Obesity Adverse Event)
BDNF, SLC1A1, TAL1, KRT7, SCLY, CYP2E1, ESR1, SLC6A4 (Obsessions)
DMPK, FMR1, PANK2, MLXIPL, ELN (Obsessive-compulsive trait)
TBX1, SEMA3E, CHD7, GATA6, TMEM260, SMG9, DIS3L2, MMP21 (Obstruction of aortic arch)
CCDC88C, THAS, SIN3A, HYDIN, IFT122, MYO9A, RND3, CRPPA (Obstructive Hydrocephalus)
